Organism: Mus musculus
Source: miEAA, GO Annotations indirect mature

microRNAs (6):
- mmu-miR-3473c
- mmu-miR-343
- mmu-miR-342-3p
- mmu-miR-207
- mmu-miR-377-3p
- mmu-miR-135a-2-3p

microRNA set: positive regulation of mast cell differentiation (GO:0060376)
